# GO0004862 camp dependent protein kinase inhibitor activity

Organism: Homo sapiens
Source: miEAA, miRWalk GO mature

microRNAs (4):
hsa-miR-331-5p, hsa-miR-331-3p, hsa-miR-26b-5p, hsa-miR-155-5p
